# ZBED2 (zinc finger BED-type containing 2)

Organism: Homo sapiens
Source: ChEA3 tissue library, all tissues
Content: genes co-expressed with the factor in samples of this tissue

Co-expressed genes (300):
TNFRSF9, CISH, IL2RA, GZMB, LAG3, TIGIT, IL13, CCL4, TNFRSF4, IL9, FNDC9, LTA, IL12RB2, CD28, LIF, LDHAP2, BATF3, TMEM244, FOXP3, GPR171, TNIP3, HMGB1P17, SH2D2A, PLAGL2, SP140,
CLEC2D, APOBEC3G, ARAP2, BIRC3, CARMIL2, ZBTB32, RP11-402J7.2, TNFAIP8, CCL4L2, FURIN, CTLA4, WARS1, RP11-75L1.2, GBP2, BATF, CEBPZ, HNRNPA1P68, DUSP2, PTPN7, TAP1, CD2, SATB1, ITK, IKZF3, NOP14,
SLA, THEMIS, BICDL1, XCL1, CARD11, NFATC2, EGR2, PRKCH, CD6, ETS1, CD5, IRF4, TRAV20, PDCD1, CYTIP, IL2RB, PSME2, TRAV8-6, NDFIP2, IL21R, CD3E, ERAP2, RP11-507K13.6, TRAC, IKZF1,
CCR4, TRBV6-3, TRAV38-2DV8, STAT1, CD7, PMPCB, RASSF5, RAB27A, MTHFD2, PHF20, BHLHE40, TNFSF14, IL2RG, IL5, TRBV6-2, TRBC2, TNFRSF18, HUWE1, SLC7A5P1, IFI16, HAPLN3, RNF19A, TRAV1-2, TRAT1, CMAHP,
SOCS1, RP11-334L9.1, RUNX3, CRTAM, SH2D1A, RPS3P2, INPP4B, RP4-742C19.12, EED, FBXO34, ARID5A, TRBV4-2, FTSJ3, CD3D, PPAN, DDX21, PCED1B, RELB, FRMD4B, CD8B, RAP1A, TRBV12-4, SLC35B3, NPM1P43, TRBV28,
SLC38A5, JAK3, IL32, ICOS, HAVCR2, SPDYE17, DOCK10, RPL35AP35, CD8B2, RRP1B, CD8A, NFKB1, PHF19, IL27RA, SFXN1, FYN, FUT8, PPP1R2P6, OAS2, CCND3, SEPTIN1, ZC3H12D, PIM2, POLR1E, SYTL3,
TRAV10, DGKA, VDR, FBXW2, ASXL2, RAC2, RPIA, STK4, MRTO4, CYLD, TNFSF8, RGCC, CD69, RASAL3, CTC-459F4.6, TRIM22, IFRD2, STAT3, UPK1B, CD226, ITGAL, RP11-345I18.4, STAT4, PGAM1, RP11-778J16.2,
FAM120A, HDAC7, RPL7AP65, RP3-426I6.2, DDX39A, HSPA8, OSM, MCOLN2, MFHAS1, NKG7, HIVEP3, GJB3, TAGAP, PPP1R16B, UCP2, AF131215.1, LRRC8C, RPL7L1P9, TNFRSF8, SRRT, ISY1-RAB43, MAPKAPK3, PSMB8, XCL2, TCF19,
INTS6L, DIAPH1, CREM, EGR3, RP11-347C12.12, PIM3, TRAV9-2, EPOP, MYO1G, COX6B1P4, SQOR, TPRG1, TANK, STAT5A, NFKBID, PSD4, AC073063.10, RP11-325E14.2, NFKB2, DENND2D, CAB39, LAMA3, CD27, APOL6, PSME1,
CCR7, NFATC1, TRIM26, ARPC5L, AIP, DDX60, SP100, PUM3, RP11-449H3.2, PTPRC, KLHDC7B, USP25, CD247, ABCF2, PDE4D, RAB8B, RP11-686D22.10, PPM1M, ADAR, UBE2NP1, LAT, SRP68, SAMSN1, LCP2, TYW1,
CASP1P2, CD48, TRAF1, PPFIA1, PTPN1, BCL2L11, CBLB, IL26, SHMT2, MTFP1, PDCD11, RP3-467N11.2, TUFM, GBP5, PITRM1, CDC42P3, RPL21P121, LCP1, AL109923.1, TASOR2, COL17A1, ECPAS, LCK, BZW1P2, TFDP1,
GFI1, EIF3IP1, LAMC2, KRT24, RP11-538P18.1, RPF2, PRF1, GJB5, TRAV29DV5, NDUFV2, CORO1A, TRBV27, MTND5P9, RPL35AP32, NOC3L, LEF1, PI4K2B, MDFIC, LBH, RASGRP1, NTRK1, OGT, SERPINB5, EXOC2, MBD2
